negative regulation of DNA damage response, signal transduction by p53 class mediator (GO:0043518)
Rattus norvegicus, miEAA, GO Annotations indirect mature

microRNAs (8):
- rno-miR-34a-5p
- rno-miR-140-5p
- rno-miR-138-5p
- rno-miR-200a-3p
- rno-miR-9a-5p
- rno-miR-93-5p
- rno-miR-187-3p
- rno-miR-203a-3p
